# protein exit from endoplasmic reticulum (GO:0032527)

Organism: Homo sapiens
Source: miEAA, GO Annotations indirect mature

microRNAs (265):
hsa-let-7a-5p, hsa-let-7b-5p, hsa-let-7c-5p, hsa-let-7d-5p, hsa-let-7e-5p, hsa-let-7f-5p, hsa-let-7g-5p, hsa-let-7i-5p, hsa-miR-1-3p, hsa-miR-106b-5p, hsa-miR-1178-3p, hsa-miR-1228-5p, hsa-miR-122b-5p, hsa-miR-1234-3p, hsa-miR-1237-3p, hsa-miR-124-3p, hsa-miR-1248, hsa-miR-1249-5p, hsa-miR-1250-3p, hsa-miR-1260a, hsa-miR-1260b, hsa-miR-128-3p, hsa-miR-1294, hsa-miR-130a-3p, hsa-miR-130b-3p,
hsa-miR-132-5p, hsa-miR-1321, hsa-miR-134-5p, hsa-miR-143-5p, hsa-miR-1470, hsa-miR-153-5p, hsa-miR-1539, hsa-miR-15a-5p, hsa-miR-15b-5p, hsa-miR-16-5p, hsa-miR-17-5p, hsa-miR-181a-5p, hsa-miR-181b-5p, hsa-miR-181c-5p, hsa-miR-181d-5p, hsa-miR-183-5p, hsa-miR-188-3p, hsa-miR-18a-3p, hsa-miR-1909-3p, hsa-miR-191-3p, hsa-miR-192-5p, hsa-miR-193a-5p, hsa-miR-193b-3p, hsa-miR-195-5p, hsa-miR-202-3p,
hsa-miR-204-5p, hsa-miR-20a-5p, hsa-miR-20b-5p, hsa-miR-211-5p, hsa-miR-214-3p, hsa-miR-215-5p, hsa-miR-216a-3p, hsa-miR-216a-5p, hsa-miR-216b-5p, hsa-miR-218-5p, hsa-miR-22-5p, hsa-miR-2276-5p, hsa-miR-2682-3p, hsa-miR-26b-5p, hsa-miR-27a-3p, hsa-miR-27b-3p, hsa-miR-29a-5p, hsa-miR-301a-3p, hsa-miR-301b-3p, hsa-miR-3118, hsa-miR-3127-3p, hsa-miR-3127-5p, hsa-miR-3141, hsa-miR-3148, hsa-miR-3150b-3p,
hsa-miR-3156-3p, hsa-miR-3159, hsa-miR-3175, hsa-miR-3189-5p, hsa-miR-32-5p, hsa-miR-3200-3p, hsa-miR-323b-5p, hsa-miR-324-3p, hsa-miR-329-3p, hsa-miR-331-3p, hsa-miR-342-3p, hsa-miR-34a-3p, hsa-miR-34a-5p, hsa-miR-3612, hsa-miR-3617-3p, hsa-miR-3619-5p, hsa-miR-362-3p, hsa-miR-362-5p, hsa-miR-3620-3p, hsa-miR-3666, hsa-miR-3681-3p, hsa-miR-3691-3p, hsa-miR-3692-5p, hsa-miR-377-3p, hsa-miR-382-3p,
hsa-miR-3918, hsa-miR-3920, hsa-miR-3929, hsa-miR-3934-3p, hsa-miR-3940-5p, hsa-miR-3943, hsa-miR-3944-5p, hsa-miR-410-5p, hsa-miR-412-3p, hsa-miR-4287, hsa-miR-4291, hsa-miR-4295, hsa-miR-4301, hsa-miR-4302, hsa-miR-4308, hsa-miR-4315, hsa-miR-4316, hsa-miR-432-5p, hsa-miR-4446-5p, hsa-miR-4458, hsa-miR-4460, hsa-miR-4469, hsa-miR-4478, hsa-miR-4500, hsa-miR-4507,
hsa-miR-4510, hsa-miR-4514, hsa-miR-454-3p, hsa-miR-4645-5p, hsa-miR-4659a-3p, hsa-miR-4659b-3p, hsa-miR-4662a-5p, hsa-miR-4667-3p, hsa-miR-4668-5p, hsa-miR-4673, hsa-miR-4676-5p, hsa-miR-4677-3p, hsa-miR-4679, hsa-miR-4685-3p, hsa-miR-4685-5p, hsa-miR-4689, hsa-miR-4692, hsa-miR-4700-3p, hsa-miR-4710, hsa-miR-4713-5p, hsa-miR-4715-3p, hsa-miR-4727-3p, hsa-miR-4733-3p, hsa-miR-4736, hsa-miR-4737,
hsa-miR-4739, hsa-miR-4742-3p, hsa-miR-4755-3p, hsa-miR-4756-5p, hsa-miR-4768-5p, hsa-miR-4773, hsa-miR-4778-3p, hsa-miR-4779, hsa-miR-4784, hsa-miR-4793-5p, hsa-miR-483-3p, hsa-miR-484, hsa-miR-494-5p, hsa-miR-495-3p, hsa-miR-500b-5p, hsa-miR-503-5p, hsa-miR-504-5p, hsa-miR-505-3p, hsa-miR-5088-3p, hsa-miR-5088-5p, hsa-miR-5196-3p, hsa-miR-519a-3p, hsa-miR-519b-3p, hsa-miR-519c-3p, hsa-miR-519d-3p,
hsa-miR-542-5p, hsa-miR-548ae-3p, hsa-miR-548ah-3p, hsa-miR-548aj-3p, hsa-miR-548am-3p, hsa-miR-548aq-3p, hsa-miR-548j-3p, hsa-miR-548x-3p, hsa-miR-5582-3p, hsa-miR-5582-5p, hsa-miR-5688, hsa-miR-5695, hsa-miR-575, hsa-miR-582-3p, hsa-miR-600, hsa-miR-601, hsa-miR-6071, hsa-miR-6072, hsa-miR-6127, hsa-miR-6129, hsa-miR-6130, hsa-miR-6132, hsa-miR-6133, hsa-miR-615-3p, hsa-miR-627-5p,
hsa-miR-629-3p, hsa-miR-642a-5p, hsa-miR-645, hsa-miR-648, hsa-miR-650, hsa-miR-6508-3p, hsa-miR-652-3p, hsa-miR-661, hsa-miR-665, hsa-miR-6722-3p, hsa-miR-6727-5p, hsa-miR-6728-3p, hsa-miR-6750-3p, hsa-miR-6756-3p, hsa-miR-6757-5p, hsa-miR-6762-5p, hsa-miR-6768-3p, hsa-miR-6777-5p, hsa-miR-6781-3p, hsa-miR-6797-5p, hsa-miR-6808-5p, hsa-miR-6818-3p, hsa-miR-6829-5p, hsa-miR-6832-3p, hsa-miR-6833-3p,
hsa-miR-6836-5p, hsa-miR-6837-5p, hsa-miR-6845-3p, hsa-miR-6845-5p, hsa-miR-6852-5p, hsa-miR-6858-5p, hsa-miR-6867-3p, hsa-miR-6868-3p, hsa-miR-6870-3p, hsa-miR-6873-3p, hsa-miR-6878-5p, hsa-miR-6882-3p, hsa-miR-6889-5p, hsa-miR-6891-3p, hsa-miR-6892-3p, hsa-miR-6893-5p, hsa-miR-6895-5p, hsa-miR-7-1-3p, hsa-miR-7-2-3p, hsa-miR-7107-5p, hsa-miR-7113-3p, hsa-miR-744-5p, hsa-miR-761, hsa-miR-769-5p, hsa-miR-8078,
hsa-miR-8081, hsa-miR-8485, hsa-miR-873-5p, hsa-miR-874-5p, hsa-miR-877-5p, hsa-miR-922, hsa-miR-92a-3p, hsa-miR-92b-3p, hsa-miR-93-3p, hsa-miR-93-5p, hsa-miR-937-5p, hsa-miR-940, hsa-miR-942-5p, hsa-miR-98-5p, hsa-miR-99a-5p
